Organism: Caenorhabditis elegans
Source: Alliance of Genome Resources disease annotations
Evidence codes: IEA electronic annotation

Associated genes (1):
- nprl-3 (GATOR complex protein NPRL3): implicated via orthology, IEA based on NPRL3 (Hsa), Nprl3 (Dme)

Disease: familial focal epilepsy with variable foci 3
A familial focal epilepsy with variable foci that has material basis in heterozygous mutation in the NPRL3 gene on chromosome 16p13.
Identifier: DOID:0081423
Synonyms: FFEVF3; NPRL3-related condition
Parent terms: is a familial focal epilepsy with variable foci
